Infant, Very Low Birth Weight
Homo sapiens, Harmonizome dataset DisGeNET Gene-Disease Associations

Link: https://www.disgenet.org/browser/0/1/0/C0282667
Set type: disease
Association: gene-disease associations curated from genetic association studies
Measurement: genetic association by data aggregation from genome-wide association and other genetic association studies

Genes (24):
- IGF1 (insulin like growth factor 1)
- MASP2 (MBL associated serine protease 2)
- NOD2 (nucleotide binding oligomerization domain containing 2)
- IL4 (interleukin 4)
- CPAP (centrosome assembly and centriole elongation protein)
- MBL2 (mannose binding lectin 2)
- CST3 (cystatin C)
- FUT2 (fucosyltransferase 2 (H blood group))
- IL10 (interleukin 10)
- CCL2 (C-C motif chemokine ligand 2)
- IL6 (interleukin 6)
- NOS3 (nitric oxide synthase 3)
- LCN2 (lipocalin 2)
- CRP (C-reactive protein)
- FCGRT (Fc gamma receptor and transporter)
- HPSE (heparanase)
- TNF (tumor necrosis factor)
- ACE (angiotensin I converting enzyme)
- CD14 (CD14 molecule)
- RAMAC (RNA guanine-7 methyltransferase activating subunit)
- USF2 (upstream transcription factor 2, c-fos interacting)
- RAB27A (RAB27A, member RAS oncogene family)
- TLR4 (toll like receptor 4)
- TGFB1 (transforming growth factor beta 1)
